Curated gene-disease associations, DisGeNET
Organism: Homo sapiens

Partial Monosomy: CDKN2A, RAD51D
Partial Trisomy: CDKN2A
Partial adenosine deaminase deficiency: ADA
Partial agenesis of corpus callosum: L1CAM, PQBP1
Partial lipodystrophy: AKT2
Passive Cutaneous Anaphylaxis: PPARG
Pasteurellaceae Infections: CP, CRP, HP
Patella aplasia, coxa vara, tarsal synostosis: TBX4
Paternal uniparental disomy of chromosome 6: PLAGL1, HYMAI
Patterned dystrophy of retinal pigment epithelium: CTNNA1, PRPH2, MAPKAPK3
Pectus (in some patients): ACTG1
Peeling skin syndrome, acral type: TGM5, CSTA
Pelger-Huet Anomaly: LBR
Peliosis Hepatis: F2RL3
Pelizaeus-Merzbacher Disease: PLP1, LMNB1
Pelizaeus-Merzbacher Disease, Atypical: PLP1, LMNB1
Pelizaeus-Merzbacher Disease, Transitional: LMNB1, PLP1
Pelizaeus-Merzbacher-like disease, autosomal recessive, 2: AIMP1
Pelviscapular dysplasia: TBX15
Pemphigoid, Benign Mucous Membrane: PTGER3
Pemphigus: C3
Pemphigus Foliaceus: C3
Pemphigus Vulgaris: C3
Pena Shokeir syndrome Type 2: ERCC1, ERCC2, ERCC5
Pendred's syndrome: SLC26A4, FOXI1, KCNJ10
Pendular Nystagmus: RPGRIP1
Penile Diseases: ATRX, POMC, INPP5E
Pentalogy of Cantrell: THAS
Pentosuria: DCXR
Penttinen-Aula syndrome: PDGFRB
Peptic Esophagitis: CXCL8
Peptic Ulcer: GAST, IL1B, EDN1
Peptic Ulcer Hemorrhage: AGT, CYP2C9
Percussion Myotonia: SCN4A, DMPK, MBNL1
Periapical Periodontitis: FGF2
Pericardial constriction with growth failure: TRIM37
Pericardial effusion: PLAT, PTGS2
Pericarditis: PRG4
Pericementitis: CRP, GGT1, MMP9
Perinatal death: KCNMA1
